Organism: Drosophila melanogaster
Source: Gene Ontology annotations
Aspect: biological process
Evidence codes: IBA biological aspect of ancestor; IDA direct assay; IEA electronic annotation; IMP mutant phenotype

Genes annotated directly (13):
- Myb (Myb oncogene-like): involved in, IMP PMID:12032301
- DCTN2-p50 (Dynactin 2, p50 subunit): involved in, IMP PMID:15888542
- ncd (non-claret disjunctional): involved in, IMP PMID:15888542
- msps (mini spindles): involved in, IEA
- mars (mars): involved in, IDA PMID:18625841
- jar (jaguar): involved in, IMP PMID:7790355
- Dhc64C (Dynein heavy chain 64C): involved in, IMP PMID:15888542
- sw (short wing): involved in, IMP PMID:15888542
- sgg (shaggy): involved in, IMP PMID:19029800
- asp: involved in, IMP PMID:15888542; IBA; IEA
- chb (chromosome bows): involved in, IMP PMID:10747094
- mts (microtubule star): involved in, IMP PMID:9004035
- Klp10A (Kinesin-like protein at 10A): involved in, IMP PMID:15888542

Further genes annotated to more specific terms (123):
Aladin alphaTub67C aurA aurB aust Axs ball bond borr brun CG10793 CG12010 CG13137 CG15306 CG18190 CG2104 CG2955 CG32371 CG3437 CG42399 CG8509 Chro cid Cks30A cnn
cv-c DCTN1-p150 DCTN6-p27 del Det dgt2 dgt3 dgt4 dgt5 dgt6 dia dpa Eb1 Elp1 Elp2 Elp3 Elp4 Elp5 Elp6 Exo84 feo fwd fws gammaTub23C gammaTub37C
ghi Grip128 Grip163 Grip71 Grip75 Grip84 Grip91 grp hts Incenp Invadolysin Klp3A Klp61F Klp67A larp Lis-1 Lkb1 mei-38 mgr Mgtor Mms19 mop msd1 msd5 mst
Mst27D mud Mzt1 nod nudE Orc2 Orc5 Patronin pav pbl PCNA pelo polo pont Pp1-87B Pp2A-29B Ptpa RacGAP84C Ran Rok sau Sec8 Skel Slik sofe
spas Spc25 spd-2 SRPK sub Sumo Synd t-Grip128 t-Grip84 t-Grip91 tacc Tap42 TER94 tum tws Vhl vib wac wdb Wdr62 Wee1 wisp wrd

GO term: spindle organization
A process that is carried out at the cellular level which results in the assembly, arrangement of constituent parts, or disassembly of the spindle, the array of microtubules and associated molecules that forms between opposite poles of a eukaryotic cell during DNA segregation and serves to move the duplicated chromosomes apart.
Identifier: GO:0007051
Synonyms: spindle organisation
Parent terms: is a microtubule cytoskeleton organization; is a cell cycle process
Child terms with annotated genes: meiotic spindle organization (42); mitotic spindle organization (80); astral microtubule organization (6); spindle assembly (75); spindle disassembly (2); spindle elongation (20)
